# magnesium ion transmembrane transporter activity

Organism: Bos taurus
Source: Gene Ontology annotations
Aspect: molecular function
Evidence codes: IBA biological aspect of ancestor; IEA electronic annotation; ISS sequence or structural similarity

Enables the transfer of magnesium (Mg) ions from one side of a membrane to the other.

Genes annotated directly (3):
- SLC11A1 (solute carrier family 11 member 1): enables, IEA; ISS
- CNNM2 (cyclin and CBS domain divalent metal cation transport mediator 2): enables, IBA; IEA
- CNNM4 (cyclin and CBS domain divalent metal cation transport mediator 4): enables, IBA; IEA

Genes annotated directly: enables, IEA (12):
- TUSC3 (tumor suppressor candidate 3)
- SLC41A1 (solute carrier family 41 member 1)
- NIPAL3 (NIPA like domain containing 3)
- NIPA2 (NIPA magnesium transporter 2)
- NIPAL4 (NIPA like domain containing 4)
- NIPAL2 (NIPA like domain containing 2)
- TRPM7 (transient receptor potential cation channel subfamily M member 7)
- TRPM6 (transient receptor potential cation channel subfamily M member 6)
- ZDHHC13 (zinc finger DHHC-type palmitoyltransferase 13)
- NIPAL1 (NIPA like domain containing 1)
- MAGT1 (magnesium transporter 1)
- NIPA1 (NIPA magnesium transporter 1)

Identifier: GO:0015095
Parent terms: is a metal ion transmembrane transporter activity
Child terms with annotated genes: magnesium:sodium antiporter activity (1)
